# ADCK1 (aarF domain containing kinase 1)

Organism: Homo sapiens
Source: KEA3, GTEx.coexp library
Content: genes co-expressed with the kinase across GTEx samples

Co-expressed genes (300):
PAM16, COX7B, ASPSCR1, ATP5PO, PANK4, ATP5PF, UQCC2, MRPS33, UBAC1, SMDT1, REPIN1, CIAO3, TIMMDC1, SGCG, PACSIN3, MDH2, SFXN4, PPP2R3B, TARS2, SNRNP35, ECI1, FITM1, NIPSNAP2, MRPL34, UQCRFS1,
QRSL1, NDUFB10, HADHA, OBSCN, PRKACA, MRPL57, ATP5F1C, COQ5, MCRS1, MRPS17, VDAC1, NDUFAB1, ACYP2, GOT1, TIMM44, RRAGD, UBE2D4, NDUFS7, FXR2, NDUFS1, MRPS28, DGLUCY, HAGH, ATP5MF, PCBD2,
MRPL27, UQCR11, MRPL15, CS, UNC45B, TUFM, PSMB6, PLPP7, MTLN, NDUFV1, UQCRQ, TOMM40L, NDUFA10, KCNJ11, ATP5MJ, NDUFC1, NDUFA12, ZNF511, NDUFB2, GADD45GIP1, SPAG7, SDHB, GATB, ENO3, COPS5,
PFKM, ASB8, MIR3936HG, SMIM26, IDH3G, CYC1, NDUFB7, MRPL12, TAF6L, FOXRED1, MRPS2, MRPL20, UQCR10, PHYH, PDHB, MCAT, MRPL23, AP3S2, MRPS24, ASB2, OPA3, HAX1, FXN, MRPS5, CTDNEP1,
ATP5F1D, ASB10, NDUFB4, COX8A, MRPL38, ATP5PD, PROB1, SIRT5, VDAC3, MRPL2, ZNF865, ANO5, UQCRC2, LRRC47, TMEM201, NDUFA3, NDUFB5, MRS2, GNPAT, XTBD1, EIF3K, PTGR2, UQCC1, GATD3, DMAC2,
MRPL58, EEF1A2, S100A1, BABAM1, TMEM223, MAPDA, RILP, RITA1, MFN2, KEAP1, GOT2, TRPT1, MRPL46, COX5B, IDH3B, TIMM8B, MCRIP2, SNRNP25, COX4I1, ENDOG, ETFB, DTWD2, IMMT, SDHA, USE1,
NDUFAF6, GTF3A, SLC25A20, NAA10, THAP4, SLC29A2, TIMM17B, ATP5ME, ALDOA, VPS4A, COQ8A, ARIH2, PHPT1, RPP14, PNPLA4, ATP5MC2, TMEM143, ANKRD9, MRPS9, THEM4, ACTN2, ATP5MC1, NDUFB1, TNNC1, DCUN1D2,
RTN4IP1, TMED1, NDUFA9, TXN2, DMAC1, ZSWIM7, COX5A, UBL4A, POLR2J, NDUFV3, NDUFB9, EMC6, MRPL40, MACROD1, C19orf47, RPP25L, ASB11, PRADC1, MRPL48, CISD1, NDUFA6, NAXE, PDHX, NDUFA2, REX1BD,
COX7A1, RNF123, NDUFV2, SLC25A11, TACO1, MYOM1, FH, UBL7, MED9, MPND, EPS15L1, AFG3L2, NDUFS8, NDUFA8, UQCRC1, COQ9, STK25, TIMM21, SAR1B, SLC33A2, SGTA, SRL, PERM1, HADHB, HIGD2A,
PTGES3L, HHATL, COX6A2, LDHD, DNAJA3, TRAPPC9, MB, AP5S1, AIFM1, RAD23A, LSM10, POPDC3, NNT, MRPS7, CHCHD10, POLDIP2, NDUFA1, CKMT2, COX17, ERAL1, STARD7, CMYA5, ECSIT, LRRC14B, SIRT4,
COX10, ALPK3, MRPS18B, SSU72, ACOT8, GRIP2, IDH2, NDUFS6, AK1, PMF1, MTRES1, PDHA1, COX6B1, OGDH, COQ3, MAPKAPK3, TRIM54, NDUFS2, LRRC2, NDUFB11, SAMM50, BIN1, SMYD1, C6orf136, GTF3C6,
ACO2, ATP5F1A, ECH1, MRPS11, ESRRA, ZNF672, ATPAF2, TCAP, NDUFB3, COQ10A, NDUFAF1, NDUFA7, SARS2, APOO, MLYCD, FASTK, PGM1, NDUFS3, PTGES2, FKBP3, CHCHD4, RPL3L, MRPS34, PRDX2, APEH
